ZNF618 (zinc finger protein 618)
Homo sapiens, ChEA3 tissue library, innate immunity

Content: genes co-expressed with the factor in samples of this tissue

Co-expressed genes (300):
IGSF3, LIMCH1, MBOAT2, SCRN1, MAP4, ADD2, AFDN, MAP4K4, ADCY1, ROBO1, RUFY3, ADGRL2, ERBB4, FNBP1L, ZEB1, ZNF532, CELSR2, ZFTA, TENM3, DYNC1H1, MYH10, MYEF2, ANK2, KAZN, TJP1,
PCDHB2, SDK1, ABI2, LRRC4C, AP2B1, TRIM2, MAP6, MPDZ, MCC, PNMA2, DACH1, PPP1R9A, MN1, FZD3, MAGI1, SCN3A, POU3F4, PGAP1, KIAA1549L, SOX9, AFAP1, RCN1, ZIC3, PLXNA2, PRRC2B,
B3GALNT1, RP3-403A15.5, NOVA2, GPR161, DCLK2, EFNB2, MAP2, FAT3, STOX2, KIF5A, MAP1B, POU3F2, ZNF521, DCLK1, GLI3, MAGI3, PAX3, KIF3A, CTNND2, ASXL3, COL4A5, ADGRL3, CADM3, CSRNP3, VANGL2,
ZIC4, CLSTN1, ZNF536, NBEA, SOX4, WNT3, LRP2, KIAA1549, AKT3, MID1, GRIA3, NINL, ARK2C, FIGN, CRB2, NSD3, NOS1AP, CHST3, DPP10, SRGAP3, PBX1, APP, RBFOX2, ARL10, SPTBN1,
GAREM1, RFX3, DZIP1, KIF1B, SLC1A2, PARD3B, PFN2, CLVS2, SMARCC2, SEMA6A, ADGRB3, ZIC1, MAPK10, ZNF711, BCL9, ZIC5, PTPRG, DLG5, TMEM178B, TMEM47, KCTD3, PCYT1B, DCX, PCLO, JAM2,
LRATD1, AUTS2, PCDHB5, PODXL, ZNF608, ST8SIA2, PCDHB10, DCC, SGCB, PTPRF, CACHD1, CPLX2, PEG3, WASF3, PREX2, GOLGA2P10, MMP16, ADCYAP1R1, FAT1, CDH2, TSPAN18, PGAP4, NEO1, RAB6B, DDAH1,
GPM6B, KIF5C, NRCAM, SMARCA1, KLF12, TOX3, KLF7, ARHGAP21, TMEM200C, ABAT, ARHGEF25, THSD7A, SEPTIN11, TP53BP1, TCAF1, MEX3A, PTPRZ1, CBX1, ST8SIA1, SOX11, PTPN21, KIF1A, SYT11, NMNAT2, PTPRD,
ENAH, PCDH7, DBN1, CHD3, CRACD, GRIA4, C14orf132, SEPTIN3, ZFHX4, PCDHGB6, SLC35F1, WNK3, TMEFF1, IL17RD, NTRK2, NCKAP1, ZBTB18, GAB1, ZFYVE9, GRIA1, CHL1, WWTR1, UNC13A, POU3F3, TMEFF2,
TAGLN3, ROBO2, PCDHGB7, KIF3C, ANKRD50, LRRN3, BSN, PAK3, GFRA1, PDE3A, ELMOD1, CCDC102B, CNTN2, PAM, UNC5C, CDC42BPA, MEGF10, NES, KIF21A, RUNX1T1, PCDHA6, SERTAD4, SORBS1, STK39, TFAP2B,
CNTN4, MSL1, IFT140, CXADR, CACNA2D1, VGLL3, ELAVL2, ECE1, AKAP6, DYNC1LI2, ABCA3, PCDH17, CASK, FHOD3, SOBP, TUBB2B, PIP4K2B, PCDH10, UNC5D, FMN2, FLRT3, SLAIN1, RELN, NAP1L3, SALL2,
TENM2, DENND2A, PIK3R3, RFX4, PPFIA2, LRP6, SV2A, RND2, TTC3, DENND5B, SOX1, NFIA, CNN3, GRID2, NOVA1, ZNF423, LMX1B, FGF11, BICD1, FAM171A1, AGAP1, DLG3, NCKAP5, TEAD1, EPB41L4B,
BOC, FAM171B, WNK2, CNTNAP2, KIFAP3, GPRASP1, LRP4, SCN3B, FIBIN, IGDCC4, IGFBPL1, KATNAL1, EFNB3, CASC3, CNTN1, TENM1, LRCH2, DPYSL5, PLCH1, NCAM2, COL11A1, KALRN, TMTC4, PNMA8A, SNCAIP
